# Mast cell, Liver, Cholangiocarcinoma

Organism: Homo sapiens
Source: CellMarker 2.0
Tissue: Liver
Condition: Cholangiocarcinoma

Marker genes (1):
- TPSB2 (tryptase beta 2): experiment (PMID 35219893)

Cell Ontology: CL:0000097
Papers: Single-cell Transcriptomic Architecture Unraveling the Complexity of Tumor Heterogeneity in Distal Cholangiocarcinoma. Cellular and molecular gastroenterology and hepatology 2022 (PMID 35219893)
